Organism: Homo sapiens
Source: Harmonizome dataset Roadmap Epigenomics Histone Modification Site Profiles
Set type: histone modification site profile
Association: gene-histone modification site profile associations by modification of histone near gene in cell or tissue
Measurement: histone DNA-binding by ChIP-seq

Genes (2165):
AACS, AAK1, AAMDC, AARD, AARS2, AARSD1, AASDH, ABAT, ABCA12, ABCA15P, ABCA5, ABCA6, ABCA9, ABCB7, ABCC2, ABCC3, ABCC4, ABCD1, ABCD2, ABCG1, ABCG2, ABHD1, ABHD13, ABHD14A, ABHD14A-ACY1,
ABHD14B, ABHD17A, ABHD17B, ABHD17C, ABHD18, ABHD6, ABITRAM, ABL2, ABLIM1, ABLIM2, ABR, ABRACL, ABRAXAS1, ABT1, ABTB1, ABTB2, ACACA, ACAD10, ACAD11, ACAD9, ACADL, ACADS, ACADSB, ACCS, ACER2,
ACO2, ACOT12, ACOT4, ACOT7, ACOT8, ACOX1, ACP1, ACP2, ACP3, ACP6, ACRBP, ACSF3, ACSM3, ACSS1, ACSS2, ACSS3, ACTN1, ACTR5, ACTR6, ACVR1C, ACVR2A, ACVR2B, ADA, ADAM15, ADAM17,
ADAM23, ADAM32, ADAMTS19, ADAMTS3, ADAMTSL5, ADARB1, ADAT1, ADAT2, ADAT3, ADCK1, ADCK5, ADCY3, ADCY6, ADGB, ADGRB3, ADGRF3, ADGRF4, ADGRG6, ADGRL1, ADH1C, ADIPOR2, ADISSP, ADORA1, ADPRH, ADRA2A,
ADSL, ADSS1, AFAP1L1, AFF4, AFG3L1P, AFG3L2, AFMID, AFTPH, AGA, AGBL4, AGFG2, AGGF1, AGK, AGMAT, AGO3, AGPAT3, AGPAT5, AGT, AGTPBP1, AGTR1, AHCTF1, AHI1-DT, AIG1, AIMP1, AIP,
AK7, AK8, AKAP1, AKAP10, AKAP19, AKAP5, AKAP7, AKAP8L, AKIRIN1, AKNA, AKR1C1, AKR1C3, ALAS1, ALCAM, ALDH18A1, ALDH1A1, ALDH1L2, ALDH2, ALDH3A2, ALDH4A1, ALDH5A1, ALDH6A1, ALDH9A1, ALDOA, ALDOC,
ALG10, ALG10B, ALG11, ALG12, ALG14, ALG3, ALG5, ALG6, ALG8, ALK, ALKBH1, ALKBH4, ALKBH6, ALMS1, ALS2CL, ALYREF, AMACR, AMBRA1, AMDHD1, AMER1, AMFR, AMIGO1, AMIGO2, AMOT, AMPD2,
AMT, AMZ2, AMZ2P1, ANAPC1, ANAPC11, ANAPC16, ANAPC7, ANGEL1, ANGPT1, ANK2, ANKDD1A, ANKEF1, ANKFY1, ANKHD1, ANKHD1-EIF4EBP3, ANKIB1, ANKLE1, ANKMY2, ANKRA2, ANKRD13A, ANKRD16, ANKRD2, ANKRD26, ANKRD27, ANKRD29,
ANKRD31, ANKRD36, ANKRD36B, ANKRD37, ANKRD39, ANKRD42, ANKRD44, ANKRD46, ANKRD49, ANKRD50, ANKRD6, ANKS1B, ANKS3, ANKZF1, ANO10, ANXA11, ANXA13, ANXA3, ANXA4, AOPEP, AP1B1, AP1S3, AP2A2, AP3B1, AP3B2,
AP4B1, AP5M1, AP5S1, APBA3, APBB1, APBB2, APEH, APEX2, APH1B, APLP2, APMAP, APOA5, APOBEC3B, APOBEC3D, APOBEC3G, APOL6, APOO, APOOL, APRT, AQP11, AQP9, ARAP1, ARB2A, ARFGEF3, ARFRP1,
ARG2, ARHGAP10, ARHGAP11B, ARHGAP20, ARHGAP22, ARHGAP23, ARHGAP26, ARHGAP42, ARHGAP5, ARHGAP6, ARHGEF10L, ARHGEF12, ARHGEF18, ARHGEF28, ARHGEF3, ARHGEF39, ARID3B, ARID4A, ARID5A, ARID5B, ARIH1, ARK2N, ARL1, ARL4A, ARL6,
ARMC1, ARMC10, ARMC3, ARMH1, ARMH4, ARNT, ARPC1B, ARPC3, ARRDC1, ARSA, ARSI, ARSK, ARV1, AS3MT, ASAH2B, ASB7, ASCC1, ASCC2, ASF1A, ASL, ASNS, ASNSD1, ASPHD1, ASPHD2, ASPSCR1,
ASTE1, ASXL3, ATAD3A, ATAD3B, ATE1, ATF1, ATG16L1, ATG16L2, ATG2A, ATG3, ATG4C, ATG4D, ATG9A, ATIC, ATM, ATMIN, ATOSA, ATP11A, ATP1B1, ATP2C1, ATP5MC2, ATP5ME, ATP5MJ, ATP5PD, ATP6AP1,
ATP6AP2, ATP6V0A1, ATP6V0A2, ATP6V0CP3, ATP6V0D2, ATP6V0E2, ATP6V1H, ATP8A1, ATP8B3, ATP8B4, ATP9B, ATPAF2, ATR, ATRX, ATXN1, ATXN7L2, AUNIP, AURKA, AVEN, AVL9, AVPR1B, AXIN1, B3GALNT2, B3GALT2, B9D1,
BAALC-AS2, BABAM2, BACE1, BAD, BAIAP2, BANK1, BAP1, BATF3, BAZ2B, BBOF1, BBS12, BBS4, BBS9, BCAM, BCAP31, BCAS2, BCAS3, BCAT2, BCHE, BCKDHA, BCKDHB, BCL3, BCL7B, BCO1, BCS1L,
BDH2, BEND5, BEND6, BET1L, BEX4, BGN, BHMT2, BICC1, BICD2, BICRAL, BIN1, BIRC3, BLID, BLM, BLNK, BLOC1S1, BLOC1S1-RDH5, BLTP2, BLVRA, BLVRB, BMAL1, BMAL2, BMI1, BMP6, BMPR1B,
BMS1, BMS1P4, BNIP3, BOD1, BOK-AS1, BOLA1, BORA, BPHL, BPNT1, BRAF, BRAP, BRAT1, BRCC3, BRD3OS, BRD8, BRD9, BRF1, BRICD5, BRIX1, BRME1, BRMS1L, BRPF3, BRWD1, BSN-DT, BST1,
BTAF1, BTBD2, BTBD8, BTBD9, BTD, BTF3L4, BTG2, BTN2A1, BTN3A2, BUB1B, BUD13, BUD31, BYSL, BZW2, C11ORF48, C11orf65, C12orf71, C14orf39, C15orf40, C16orf46, C16orf95, C17orf107, C17orf75, C18ORF21, C18orf54,
C19orf25, C19orf44, C19orf73, C1GALT1C1, C1orf174, C1orf21, C1orf53, C1orf56, C1orf74, C1QBP, C1QTNF1, C1QTNF2, C1R, C21orf58, C22orf23, C22orf39, C2CD3, C2orf42, C3, C3orf18, C3orf49, C3orf52, C3orf70, C3orf80, C4orf36,
C4orf51, C5orf22, C5orf34, C5orf52, C5orf63, C6orf118, C6orf52, C6orf89, C7orf25, C8orf48, C8orf58, C8orf76, C8orf82, C9orf163, C9orf40, C9orf72, C9orf78, CA11, CA13, CA5B, CABCOCO1, CABLES1, CABLES2, CABYR, CACFD1,
CACHD1, CACNA1A, CACNB1, CACNB2, CAD, CALCRL, CALR3, CAMK1D, CAMK4, CAMLG, CAMSAP1, CAMTA1, CAND2, CANX, CAP1, CAP2, CAPN15, CAPRIN2, CAPS2, CAPZA2, CARD10, CARD19, CARD8-AS1, CASD1, CASKIN2,
CASP12, CASP4, CASP6, CASP8, CASS4, CASTOR1, CAT, CATSPERE, CATSPERG, CBFA2T2, CBL, CBR3, CBR4, CBX3P2, CBX5, CBX7, CBX8, CBY1, CC2D1A, CC2D2B, CCBE1, CCDC102A, CCDC102B, CCDC117, CCDC121,
CCDC124, CCDC134, CCDC137, CCDC138, CCDC144BP, CCDC146, CCDC149, CCDC15, CCDC150, CCDC152, CCDC163, CCDC169, CCDC169-SOHLH2, CCDC170, CCDC171, CCDC175, CCDC178, CCDC180, CCDC181, CCDC184, CCDC191, CCDC22, CCDC24, CCDC28B, CCDC34,
CCDC38, CCDC39, CCDC47, CCDC6, CCDC61, CCDC68, CCDC7, CCDC74A, CCDC81, CCDC83, CCDC9, CCDC9B, CCL3, CCN1, CCN2, CCNE1, CCNE2, CCNF, CCNK, CCNO, CCNQ, CCNT2, CCNYL1, CCP110, CCRL2,
CCSAP, CCT4, CCT6A2P, CCT6A3P, CCT7, CCT8, CD14, CD164, CD2AP, CD320, CD40, CD58, CD83, CD8A, CD9, CD99L2, CDA, CDADC1, CDC14A, CDC14B, CDC25A, CDC37, CDC37L1, CDC42BPB, CDC42EP2,
CDC42SE2, CDCA5, CDCA7, CDCP2, CDH10, CDH18, CDH2, CDH24, CDH3, CDIN1, CDK2, CDK8, CDKL2, CDKL4, CDKL5, CDKN3, CDO1, CDPF1, CDT1, CEBPA, CEBPZ, CECR2, CENPA, CENPBD1P, CENPC,
CENPE, CENPH, CENPK, CENPL, CENPO, CENPU, CENPW, CEP104, CEP112, CEP131, CEP135, CEP152, CEP19, CEP290, CEP295, CEP350, CEP44, CEP57, CEP70, CEP72, CEP76, CEP78, CEP83, CEP85, CEP97,
CERCAM, CERK, CERS4, CETN2, CETN3, CETN4P, CFAP144, CFAP161, CFAP184, CFAP206, CFAP20DC, CFAP210, CFAP221, CFAP263, CFAP299, CFAP300, CFAP36, CFAP410, CFAP418, CFAP43, CFAP44, CFAP45, CFAP61, CFAP73, CFAP77,
CFAP92, CFD, CFDP1, CGGBP1, CGN, CGNL1, CHAC1, CHAC2, CHAF1B, CHCHD6, CHCT1, CHD1, CHD8, CHDH, CHEK1, CHFR, CHIC1, CHKB, CHKB-CPT1B, CHM, CHN1, CHPF, CHRAC1, CHRD, CHST14,
CHTF18, CHUK, CIB2, CIMIP2B, CIMIP2C, CIMIP6, CINP, CIPC, CIRSR, CISD2, CIT, CIZ1, CKAP2, CKAP2L, CKAP5, CKMT2, CLASP1, CLBA1, CLCC1, CLCN4, CLCN5, CLCN6, CLDN1, CLDN7, CLEC11A,
CLEC3B, CLIP1, CLIP2, CLIP4, CLNS1A, CLPTM1L, CLSTN3, CLTCL1, CLUHP3, CLYBL, CMAHP, CMC1, CMC2, CMC4, CMPK1, CMPK2, CMSS1, CMTM4, CMTM6, CMTM8, CMTR2, CMYA5, CNEP1R1, CNKSR2, CNKSR3,
CNNM3, CNOT10, CNOT6, CNOT7, CNP, CNPY2, CNPY4, CNTF, CNTLN, CNTN1, CNTROB, COA1, COA4, COA5, COA6, COBLL1, COG1, COG8, COIL, COL12A1, COL16A1, COL19A1, COL25A1, COL27A1, COL4A1,
COL4A2, COL4A5, COL4A6, COL8A1, COLCA1, COLEC10, COMMD1, COMMD10, COMMD2, COMMD4, COMMD6, COMMD8, COMMD9, COMTD1, COPG2, COPS2, COQ3, COQ7, CORIN, CORO1A, CORO1C, CORO2A, COX11, COX17, COX20,
COX4I1, COX5A, COX5B, COX7A2, COX7A2L, COXFA4L3, CPAP, CPD, CPNE2, CPNE8, CPOX, CPSF1, CPSF2, CPSF3, CPSF4, CPT1C, CPVL, CPXM1, CRACR2A, CRADD, CRAT, CRBN, CREB5, CREBRF, CRELD1,
CRELD2, CREM, CRIP3, CRIPT, CRK, CRLS1, CRNDE, CRPPA, CRYBB2P1, CRYL1, CRYZ, CS, CSNK1G1, CSNK1G2, CSNK1G3, CSNK2A1, CSPG4, CSRNP3, CSRP2, CSTA, CSTF1, CSTF2, CSTPP1, CTBS, CTC1,
CTDP1, CTDSP1, CTDSPL, CTF1, CTH, CTNNBIP1, CTNNBL1, CTNND1, CTNS, CTSF, CTSK, CTSS, CTSV, CTU2, CUL1, CUL2, CUL3, CUTC, CUX1, CWC25, CWF19L1, CWF19L2, CXADR, CXCL1, CXCL16,
CXCL3, CXCL6, CXorf58, CXXC1P1, CYB561, CYB5B, CYB5D1, CYBA, CYBC1, CYFIP1, CYFIP2, CYP27A1, CYP2J2, CYP2R1, CYP2U1, CYP39A1, CYP46A1, CYP4V2, CYP7B1, CYRIB, CYSRT1, CYTL1, CYTOR, CYYR1, DACT3,
DAP, DAPK2, DARS2, DAW1, DBF4B, DBI, DBIL5P, DBNDD2, DBR1, DBT, DBX2, DCAF11, DCAF17, DCAF6, DCDC1, DCLK1, DCLK2, DCP2, DCPS, DCTN6, DCTPP1, DCXR, DDHD2, DDO, DDX11,
DDX11L2, DDX12P, DDX19B, DDX23, DDX27, DDX28, DDX42, DDX50, DDX51, DDX54, DDX55, DDX59, DDX60, DEAF1, DEF8, DEGS1, DEMA1, DENND10, DENND2C, DEPDC1, DEPDC1B, DFFB, DGAT1, DGCR6, DGCR6L,
DGKD, DGKE, DGKQ, DHCR7, DHDDS, DHFR, DHODH, DHPS, DHRS11, DHRS12, DHRS3, DHRS4, DHRS4L1, DHTKD1, DHX29, DHX30, DHX34, DHX35, DHX38, DHX40, DHX57, DHX58, DIAPH1, DIAPH3, DIP2A,
DIPK1A, DIRAS1, DIRAS2, DIRAS3, DIRC3, DIS3L2, DISC1, DIXDC1, DKFZP434A062, DKK2, DLEU2, DLG5, DMAC2, DMAC2L, DMAP1, DMGDH, DMRTA1, DMWD, DMXL1, DNAAF1, DNAAF19, DNAAF4-CCPG1, DNAAF5, DNAAF8, DNAAF9,
DNAH6, DNAH9, DNAI1, DNAJB1, DNAJB11, DNAJB14, DNAJB4, DNAJB6, DNAJB9, DNAJC10, DNAJC11, DNAJC16, DNAJC17, DNAJC18, DNAJC19, DNAJC22, DNAJC24, DNAJC28, DNAJC3, DNAJC30, DNAJC9, DNAJC9-AS1, DNAL1, DNM2, DNPH1,
DOCK1, DOCK2, DOCK3, DOCK6, DOCK8, DOCK9, DOK1, DOK6, DOLK, DONSON, DORIP1, DPCD, DPH1, DPH3, DPH5, DPH6, DPM2, DPP3, DPP9, DPY19L2, DPY19L2P2, DPY19L2P4, DPY19L3, DPY30, DPYSL2,
DRAM1, DRC1, DRC11, DRC2, DRD1, DROSHA, DSCC1, DSCR10, DSN1, DSP, DSTYK, DTNB, DTNBP1, DTX3, DTX3L, DTX4, DTYMK, DUOXA1, DUS2, DUSP1, DUSP10, DUSP19, DUSP23, DUSP4, DVL1,
DXO, DYNC2LI1, DYNLRB1, DYNLRB2, DYNLT3, DYRK3, DYSF, DZANK1, DZIP1L, E2F1, E2F2, E2F5, E2F8, EAF2, EBP, ECI2, ECM2, ECT2L, EDA, EDC4, EDEM1, EEF1A1, EEF1DP3, EEF1G, EEF2KMT,
EFCAB10, EFCAB12, EFCAB13, EFCAB6, EFCAB7, EFHC2, EFHD1, EFHD2, EFNA5, EGF, EGFEM1P, EGLN3, EGOT, EGR1, EGR3, EGR4, EHD3, EHHADH, EHMT1, EID3, EIF1AX, EIF2A, EIF2B1, EIF2B2, EIF2B3,
EIF2B5, EIF2S1, EIF3B, EIF3G, EIF3I, EIF3J, EIF3K, EIF4EBP1, EIF4ENIF1, EIF4G3, EIF5B, EIF6, ELAC1, ELAVL2, ELF1, ELL3, ELMOD1, ELMOD3, ELOF1, ELOVL3, ELOVL7, ELP1, ELP4, EMC7, EMC8,
EML1, EML5, EMP3, EMSY, EMX2, ENAH, ENDOG, ENDOV, ENGASE, ENKD1, ENKUR, ENO4, ENOSF1, ENPEP, ENPP1, ENPP2, ENPP4, ENTPD3, ENTPD5, EOLA1, EP400, EP400P1, EPB41L3, EPC2, EPDR1,
EPHA3, EPHA4, EPHA7, EPHB4, EPHX4, EPM2A, EPOP, EPPIN, EPPIN-WFDC6, EPRS1, ERAL1, ERAP1, ERBB2, ERBB3, ERC1, ERCC1, ERCC3, ERCC6L, ERCC6L2, ERCC6L2-AS1, ERG28, ERGIC3, ERI2, ERI3, ERICH3,
ERLEC1, ERLIN1, ERLIN2, ERMAP, ERMN, ERMP1, ERO1B, ERP29, ERP44, ESF1, ESPL1, ESR2, ESS2, ESYT3, ETFA, ETNK2, ETNPPL, ETS1, ETS2, ETV4, EXD2, EXD3, EXO1, EXO5, EXOC1,
EXOC2, EXOC5, EXOC6B, EXOC8, EXOSC10, EXOSC2, EXOSC3, EXOSC5, EXOSC7, EXOSC8, EXOSC9, EXT2, EXTL2, EXTL3, EYA3, F10, F11R, F2RL2, F3, FAAP100, FADS1, FADS2, FAF2, FAH, FAHD1,
FAHD2A, FAIM2, FAM111B, FAM117A, FAM131B, FAM133A, FAM13B, FAM149A, FAM151B, FAM156A, FAM161A, FAM162A, FAM162B, FAM167A, FAM168A, FAM168B, FAM171A1, FAM171A2, FAM171B, FAM185A, FAM216A, FAM219A, FAM220A, FAM221A, FAM221B,
FAM229B, FAM234A, FAM234B, FAM241A, FAM27C, FAM3A, FAM43B, FAM47E-STBD1, FAM66B, FAM66C, FAM66D, FAM76A, FAM78B, FAM81A, FAM86B1, FAM86C1P, FAM86C2P, FAM86EP, FAM86FP, FAM86HP, FAM89A, FAM89B, FANCA, FANCB, FANCC,
FANCE, FANCF, FANCG, FANCI, FANCM, FAP, FARP2, FAS-AS1, FASN, FAT4, FAXC, FBF1, FBN2, FBXL12, FBXL13, FBXL18, FBXL19-AS1, FBXL6, FBXO17, FBXO2, FBXO22, FBXO24, FBXO25, FBXO27, FBXO3,
FBXO32, FBXO34, FBXO36, FBXO38, FBXO45, FBXO47, FBXO9, FBXW11, FBXW7, FBXW8, FCGRT, FCHSD1, FCRLA, FCSK, FDX2, FDXACB1, FDXR, FEM1A, FERMT3, FERRY3, FES, FEZ2, FGD6, FGF1, FGF10,
FGF13, FGL2, FH, FHAD1, FHIP1A, FHIP1B, FHIP2B, FHIT, FIBIN, FIGNL1, FILIP1, FIRRM, FITM2, FKBP11, FKBP15, FKRP, FKTN, FLII, FLJ21408, FLJ33534, FLJ36777, FLVCR1, FLVCR1-DT, FLVCR2, FLYWCH2,
FMC1, FMO4, FMO5, FMOD, FN3K, FNDC4, FOLH1, FOS, FOXC2, FOXJ1, FOXK2, FOXL1, FOXN2, FOXP4, FPGT, FPGT-TNNI3K, FRAS1, FRAT2, FRK, FRMD3, FRMD8, FRMPD1, FRRS1, FRY, FRZB,
FSAF1, FTCDNL1, FTL, FTSJ1, FTSJ3, FUCA1, FUZ, FXN, FXYD6-FXYD2, FYCO1, FZD3, FZD5, G0S2, GAA, GAB1, GABARAP, GABPB2, GADD45G, GADL1, GAK, GAL3ST4, GALE, GALM, GALNS, GALNT11,
GALNT12, GALNT2, GALNT3, GALNT4, GALNT6, GAMT, GAN, GANC, GAP43, GARIN5A, GART, GAS2, GAS6, GATAD2A, GATB, GBGT1, GBP1P1, GBP3, GCA, GCC1, GCHFR, GCLC, GCNT3, GDAP1, GDAP2,
GDF10, GDF6, GEMIN4, GEMIN6, GEMIN7, GEN1, GFER, GFOD2, GFRA1, GGACT, GGH, GGN, GGPS1, GGT1, GGTA1P, GHDC, GHR, GID4, GIMAP2, GIN1, GINS2, GINS4, GIPC1, GIPC2, GIT1,
GJC3, GKAP1, GLB1, GLE1, GLI1, GLI4, GLIPR2, GLIS3, GLO1, GLRB, GLT8D1, GLT8D2, GLUD2, GM2A, GMCL1, GMDS, GMEB1, GMIP, GMNC, GMPR, GNA13, GNA14, GNAI3, GNAQ, GNAZ,
GNB1, GNE, GNL3L, GNMT, GNPAT, GNPDA1, GNPTG, GNRHR2, GOLGA8A, GOLM2, GOLPH3L, GON4L, GON7, GPAM, GPAT3, GPATCH11, GPATCH2, GPATCH3, GPATCH4, GPC1, GPCPD1, GPKOW, GPN1, GPN3, GPNMB,
GPR107, GPR135, GPR137, GPR137C, GPR150, GPR161, GPR173, GPR3, GPR63, GPR75, GPR75-ASB3, GPR83, GPRASP3, GPRC5B, GPS1, GPSM1, GPX7, GPX8, GRAMD1A, GRAMD1B, GRAMD1C, GRB2, GREB1L, GRIA1, GRIPAP1,
GRK3, GRK4, GRTP1, GSDMC, GSDMD, GSDME, GSE1, GSPT2, GSTCD, GSTM2, GSTM5, GSTO2, GSTT1, GSX2, GTF2F1, GTF2F2, GTF2H2C, GTF2H2C_2, GTF2H3, GTF2IRD1, GTF3C3, GTF3C5, GTF3C6, GTPBP10, GTPBP4,
GUCD1, GUCY1A1, GUSBP11, GUSBP4, GUSBP5, GYG1, GZF1, H1-10, H1-10-AS1, H1-2, H2AC11, H2AC14, H2AC17, H2AC20, H2AC25, H2AC8, H2BC10, H2BC11, H2BC14, H2BC17, H2BC18, H2BC21, H2BC5, H2BC6, H2BC8,
H2BC9, H2BP1, H3C3, H3C7, H4C4, H4C8, H4C9, HABP4, HACD1, HACD2, HACE1, HACL2, HAGH, HAP1, HAR1B, HAS1, HAS2-AS1, HAS3, HAUS4, HAUS5, HAUS6, HAX1, HCG11, HCN3, HDAC1,
HDAC11, HDAC3, HDAC5, HDAC6, HDAC8, HDAC9, HDGFL2, HDGFL3, HDHD5-AS1, HDIP1, HEATR5A, HEATR5B, HEBP1, HEBP2, HELB, HELLS, HELZ2, HENMT1, HEPACAM, HERC3, HERC5, HERC6, HERPUD2, HES4, HEXA,
HEXA-AS1, HHIP, HHIPL1, HIF1A-AS2, HIGD2A, HIGD2B, HINT2, HIP1, HIRA, HLA-DRB5, HLA-H, HLA-L, HLCS, HLTF, HMG20B, HMGCL, HMGCR, HMGN2, HMGN4, HMGXB3, HMMR, HMOX1, HMOX2, HNRNPA1L2, HOMER1,
HOMER2, HOMER3, HORMAD2, HOXA11, HOXA11-AS, HOXD1, HOXD9, HPDL, HPF1, HPGD, HPRT1, HPS4, HPS5, HPSE, HRAS, HRH1, HS1BP3, HS2ST1, HS3ST2, HSD11B1L, HSD17B10, HSD17B11, HSD17B14, HSD17B7, HSD17B7P2,
HSD3B7, HSD52, HSDL1, HSPA12A, HSPA2, HSPA4, HSPA6, HSPB2, HSPB2-C11orf52, HSPBP1, HTR7, HTT, HTT-AS, HYAL3, HYDIN, HYI, HYKK, ICA1L, ICAM1, ICOSLG, ID2, IDH3A, IDH3G, IDNK, IDO1,
IFI27L2, IFI30, IFI44L, IFIH1, IFNAR1, IFNLR1, IFT22, IFT27, IFT52, IFT74, IFT88, IGF2BP3, IGF2R, IGFBP6, IGHMBP2, IGSF9, IKBKB, IKZF2, IKZF4, IKZF5, IL10RA, IL10RB, IL12A, IL15, IL17D,
IL17RB, IL17RD, IL1B, IL1RAPL1, IL20RA, IL22RA1, IL3RA, IL7, IL7R, ILK, IMMP1L, IMMP2L, IMPA1, INAVA, ING2, ING4, INGX, INKA1, INMT, INMT-MINDY4, INO80, INO80C, INPP4A, INPP4B, INPP5A,
INPP5F, INPPL1, INSR, INSRR, INTS10, INTS12, INTS15, INTS3, INTS8, INTU, IP6K1, IPMK, IPO4, IPPK, IQCB1, IQCJ, IQCJ-SCHIP1, IQUB, IRAK1, IRAK1BP1, IRAK4, IRF2BP1, IRF7, IRGQ, IRX3,
IRX5, ISCA1, ISCA2, ISM1, ISOC1, ISOC2, IST1, ITGA9, ITGB1BP1, ITGB3BP, ITGB8, ITM2C, ITPA, ITPR1, ITPR3, ITSN1, IZUMO1, JAK2, JAK3, JAKMIP2, JARID2, JCAD, JCHAIN, JKAMP, JMJD1C,
JMJD4, JOSD2, JPH1, JPT2, JPX, KANK1, KARS1, KAT5, KATNAL1, KATNAL2, KATNB1, KATNBL1, KATNIP, KBTBD11, KBTBD7, KBTBD8, KCMF1, KCNAB2, KCND1, KCNG1, KCNH1, KCNIP4, KCNJ10, KCNJ2, KCNJ5-AS1,
KCNK5, KCNMB2, KCNS3, KCNT2, KCTD13, KCTD14, KCTD18, KCTD19, KCTD21, KCTD5, KCTD6, KCTD7, KCTD8, KCTD9, KDM3B, KDM6B, KDSR, KHDC1, KIAA0319, KIAA0513, KIAA0586, KIAA0825, KIAA0930, KIAA1143, KIAA1328,
KIAA1549, KIAA1671, KIAA1958, KIF13B, KIF15, KIF17, KIF18A, KIF18B, KIF1B, KIF20A, KIF20B, KIF21A, KIF22, KIF26B, KIF27, KIF3B, KIF3C, KIF4A, KIF6, KIFC3, KIRREL3, KIZ, KLB, KLF11, KLHDC1,
KLHDC9, KLHL22, KLHL23, KLHL25, KLHL26, KLHL27, KLHL3, KLHL32, KLHL33, KLHL4, KLHL42, KLHL5, KMO, KMT2C, KNOP1, KNSTRN, KPNA1, KPNA6, KPTN, KRABD1, KRABD3, KRAS, KREMEN1, KRIT1, KRTAP1-1,
KRTAP4-7, KRTCAP2, KXD1, KYNU, L2HGDH, L3HYPDH, L3MBTL1, LACTB, LAMA3, LAMB2, LAMP2, LAMTOR2, LAMTOR4, LANCL1, LAPTM4B, LARGE1, LARP1B, LARP6, LARS1, LARS2, LBX2, LCA5, LCLAT1, LCMT1, LCMT2,
LCORL, LDAH, LDHD, LDLRAD3, LDOC1, LEKR1, LENG1, LENG8, LEPROTL1, LETM1, LGALS8-AS1, LGALSL, LGI1, LGI2, LGMN, LHFPL1, LHPP, LIG1, LIG3, LIMA1, LIN52, LIN7C, LIN9, LINC00028, LINC00102,
LINC00114, LINC00161, LINC00240, LINC00265, LINC00310, LINC00324, LINC00339, LINC00467, LINC00471, LINC00472, LINC00473, LINC00482, LINC00526, LINC00612, LINC00652, LINC00685, LINC01549, LINC01550, LINC01816, LINC02817, LINC02872, LINC02913, LINS1, LIPT1, LIPT2,
LLPH, LMAN2L, LMBR1, LMBRD2, LMF2, LMNTD1, LNPEP, LNX1, LOC100126784, LOC100128398, LOC100128531, LOC100128682, LOC100128993, LOC100129034, LOC100129361, LOC100130950, LOC100130987, LOC100131347, LOC100131655, LOC100132352, LOC100132891, LOC100133091, LOC100134368, LOC100134868, LOC100270746,
LOC100270804, LOC100287015, LOC100287944, LOC100288069, LOC100288181, LOC100288846, LOC100288974, LOC100289561, LOC100294362, LOC100379224, LOC100499194, LOC100499484, LOC100499489, LOC100505549, LOC100505715, LOC100506469, LOC100506472, LOC100506474, LOC100507346, LOC100507373, LOC100507501, LOC100630923, LOC148413, LOC148696, LOC150776,
LOC153684, LOC220729, LOC257396, LOC283299, LY6S-AS1, MICOS13, MIMS1, MINAR1, MINDY1, MIR4453HG, MISO1, MRM2, MRNIP, MRPL58, MTRFR, NALF1, NDUFAF8, NHSL3, NICOL1, NIPSNAP2, NOCT, NOP53, ODAD2, ODR4, OTULINL,
PATJ, PAXX, PCOTH, PGGHG, PHAF1, PIMREG, PLAAT1, PLAAT5, POPDC1, POU2AF3, PRDM10-DT, PRECSIT, PRORP, PRXL2A, PRXL2B, QTMAN, RACK1, RAMAC, RELCH, RETREG1, RIDA, RIGI, RLIG1, RMC1, RNF32-DT,
RTL6, RUSF1, SANBR, SELENOH, SELENOI, SGF29, SHFL, SLC60A2, SLC71A1, SLEAR, SLF1, SLIRP-OT1, SMIM26, SPACA9, SPEN-AS1, SPMIP4, TAFA2, TENT5C, TEPSIN, TMEM131L, TMEM250, TMEM267, TMEM268, TMEM94, TOP6BL,
TRMO, TSLIG3B, TSLIG3C, TWNK, UQCC6, USF3, VIRMA, VPS50, WASHC2A, WASHC2C, WASHC5, WHRN, XTBD1, ZNF473CR, ZNF875

Set: H3K9ac_Adipose Derived Mesenchymal Stem Cell Cultured Cells
